Phenotype: absent connection between subcutaneous lymph vessels and lymph sac
Species: Mus musculus
Database: Mouse Genome Informatics, Mammalian Phenotype annotations of single-gene genotypes
Description: absence of the attachment or communication between the subcutaneous lymph vessels and lymph sacs
Identifier: MP:0013970
Parent terms: is a abnormal lymphatic vessel morphology

Genes whose perturbation gives this phenotype (12):
- Atg16l1 (autophagy related 16 like 1): Atg16l1<tm1a(EUCOMM)Wtsi>/Atg16l1<tm1a(EUCOMM)Wtsi>
- Brd2 (bromodomain containing 2): Brd2<em1(IMPC)Wtsi>/Brd2<em1(IMPC)Wtsi>
- Crim1 (cysteine rich transmembrane BMP regulator 1): Crim1<em1(IMPC)Wtsi>/Crim1<em1(IMPC)Wtsi>
- Dhx35 (DEAH-box helicase 35): Dhx35<tm1b(EUCOMM)Wtsi>/Dhx35<tm1b(EUCOMM)Wtsi>
- Morc2a (microrchidia 2A): Morc2a<em1(IMPC)Wtsi>/Morc2a<em1(IMPC)Wtsi>
- Pdzk1 (PDZ domain containing 1): Pdzk1<tm2b(EUCOMM)Wtsi>/Pdzk1<tm2b(EUCOMM)Wtsi>
- Psph (phosphoserine phosphatase): Psph<tm1a(EUCOMM)Hmgu>/Psph<tm1a(EUCOMM)Hmgu>
- Rpgrip1l (Rpgrip1-like): Rpgrip1l<tm1a(EUCOMM)Wtsi>/Rpgrip1l<tm1a(EUCOMM)Wtsi>
- Sh3pxd2a (SH3 and PX domains 2A): Sh3pxd2a<tm1b(EUCOMM)Wtsi>/Sh3pxd2a<tm1b(EUCOMM)Wtsi>
- Smg9 (SMG9 nonsense mediated mRNA decay factor): Smg9<tm1b(EUCOMM)Wtsi>/Smg9<tm1b(EUCOMM)Wtsi>
- Tent5c (terminal nucleotidyltransferase 5C): Tent5c<tm1b(KOMP)Wtsi>/Tent5c<tm1b(KOMP)Wtsi>
- Tulp4 (TUB like protein 4): Tulp4<tm1a(KOMP)Wtsi>/Tulp4<+> PMID:38115643
